# microtubule organizing center organization

Organism: Mus musculus
Source: Gene Ontology annotations
Aspect: biological process
Evidence codes: IBA biological aspect of ancestor; IEA electronic annotation; IMP mutant phenotype; ISO sequence orthology; ISS sequence or structural similarity

A process that is carried out at the cellular level which results in the assembly, arrangement of constituent parts, or disassembly of a microtubule organizing center, a structure from which microtubules grow.

Genes annotated directly (12):
- Bcl2l10 (Bcl2-like 10): involved in, IMP PMID:27753540
- Cdk5rap2 (CDK5 regulatory subunit associated protein 2): involved in, ISS; IEA; ISO
- Gcc2 (GRIP and coiled-coil domain containing 2): involved in, ISS; IEA; ISO
- Haus3 (HAUS augmin-like complex, subunit 3): involved in, IBA
- Stil (Scl/Tal1 interrupting locus): involved in, IBA
- Clasp1 (CLIP associating protein 1): involved in, ISS; ISO
- Pafah1b1 (platelet-activating factor acetylhydrolase, isoform 1b, subunit 1): involved in, IEA; ISO
- Haus7 (HAUS augmin-like complex, subunit 7): involved in, IBA
- Nde1 (nudE neurodevelopment protein 1): involved in, IMP PMID:11163258
- Clasp2 (CLIP associating protein 2): involved in, ISS; ISO
- Sdccag8 (serologically defined colon cancer antigen 8): acts upstream of or within, IMP (occurs in bipolar neuron; occurs in cerebral cortex) PMID:25088364 | involved in, IBA
- Haus2 (HAUS augmin-like complex, subunit 2): involved in, IEA

Further genes annotated to more specific terms (96):
Pcm1, Cep63, Plk1, Cep85, Cep295, Poc5, Ccdc42, Poc1b, Cep68, Ndc80, Cntrob, Golga2, Aurka, Npm1, Chordc1, Pard6b, Foxj1, Cep72, Cetn1, Bnip2, Kif15, Sac3d1, Ccdc78, Ppp1r12a, Haus6,
Kif11, 4933427D14Rik, Nup62, Ctnnb1, Arl2, Cep135, Ssx2ip, Dzip1, Tuba1a, Uxt, Cep152, E2f4, Xrcc2, Nek2, Pard6g, Cdc20b, Crocc, Plk4, Ccdc57, Cep44, Kif3a, Ndel1, Ulk4, Rbm14, Cetn4,
Cep250, Haus4, Wdr62, Ccdc61, Ckap5, Itgb1bp2, Brsk1, Pard6a, Pclaf, Trim69, BC034090, Deup1, Fbxo30, Brca2, Hepacam2, Cntln, Sgo1, Cep120, Mcidas, Sass6, Cdk2, Dnm2, Haus8, Haus5, Brca1,
Ccdc183, Rock2, Rttn, Wdr90, Usp33, Ccp110, Haus1, Gadd45a, Cetn2, Fes, Uvrag, C2cd3, Dctn1, Arhgef10, Slc16a1, Bbs4, Cpap, Chd3, Stk3, Pde4dip, Cep192

Identifier: GO:0031023
Synonyms: microtubule organising center organisation
Parent terms: is a microtubule-based process; is a cellular component organization; part of microtubule cytoskeleton organization
Child terms with annotated genes: centrosome cycle (93); ciliary basal body organization (7); centriole assembly (35)
